Set: G88725PI
Species: Homo sapiens
Database: Harmonizome dataset GlyGen Glycosylated Proteins
Link: https://glygen.org/glycan/G88725PI
Set type: glycan
Association: protein-ligand (chemical) associations curated from protein association studies
Measurement: association by literature curation

Genes (8):
- ACE2 (angiotensin converting enzyme 2)
- IGHA2 (immunoglobulin heavy constant alpha 2 (A2m marker))
- IGHG1 (immunoglobulin heavy constant gamma 1 (G1m marker))
- IGHG2 (immunoglobulin heavy constant gamma 2 (G2m marker))
- IGHG4 (immunoglobulin heavy constant gamma 4 (G4m marker))
- IGHM (immunoglobulin heavy constant mu)
- PRNP (prion protein (Kanno blood group))
- SERPINA6 (serpin family A member 6)
